perinuclear endoplasmic reticulum
Drosophila melanogaster, Gene Ontology annotations

The portion of endoplasmic reticulum, the intracellular network of tubules and cisternae, that occurs near the nucleus. The lumen of the perinuclear endoplasmic reticulum is contiguous with the nuclear envelope lumen (also called perinuclear space), the region between the inner and outer nuclear membranes.

Identifier: GO:0097038
Synonyms: perinuclear ER
Parent terms: is a cellular anatomical structure; part of endoplasmic reticulum; part of perinuclear region of cytoplasm
Child terms with annotated genes: perinuclear endoplasmic reticulum membrane (1)
Aspect: cellular component
Evidence codes: IBA biological aspect of ancestor; IDA direct assay

Genes annotated directly (6):
- Osbp (Oxysterol binding protein): is active in, IBA
- ninaE (neither inactivation nor afterpotential E): colocalizes with, IDA PMID:25002678
- CG3860 (uncharacterized protein): is active in, IBA
- Cnx99A (Calnexin 99A): located in, IDA PMID:16423697
- Catsup (Catecholamines up): located in, IDA PMID:23785054
- S (Star): located in, IDA PMID:20826532

Further genes annotated to more specific terms (1):
PIG-T
